increased chemically-elicited antinociception
Rattus norvegicus, Rat Genome Database, Mammalian Phenotype annotations

greater than the normal analgesic effect of chemical substances

Identifier: MP:0001981
Synonyms: enhanced chemically-elicited antinociception; enhanced chemically-induced analgesia
Parent terms: is a abnormal chemically-elicited antinociception

Genes whose perturbation gives this phenotype (1):
- Grm2 (glutamate metabotropic receptor 2): PMID:30283001
